Organism: Mus musculus
Source: miEAA, GO Annotations indirect mature

microRNAs (168):
mmu-let-7a-5p, mmu-let-7b-5p, mmu-let-7e-5p, mmu-miR-106a-5p, mmu-miR-106b-5p, mmu-miR-10a-5p, mmu-miR-10b-5p, mmu-miR-1192, mmu-miR-1195, mmu-miR-1199-5p, mmu-miR-122-5p, mmu-miR-124-3p, mmu-miR-1251-5p, mmu-miR-125a-5p, mmu-miR-125b-5p, mmu-miR-128-3p, mmu-miR-129-5p, mmu-miR-130a-3p, mmu-miR-130b-3p, mmu-miR-136-5p, mmu-miR-139-5p, mmu-miR-140-5p, mmu-miR-142a-5p, mmu-miR-146a-5p, mmu-miR-146b-5p,
mmu-miR-148a-3p, mmu-miR-148b-3p, mmu-miR-149-5p, mmu-miR-152-3p, mmu-miR-155-5p, mmu-miR-15a-5p, mmu-miR-17-5p, mmu-miR-181a-5p, mmu-miR-1894-5p, mmu-miR-1912-3p, mmu-miR-1927, mmu-miR-1930-5p, mmu-miR-1933-3p, mmu-miR-1934-5p, mmu-miR-1941-5p, mmu-miR-1960, mmu-miR-19a-3p, mmu-miR-19b-3p, mmu-miR-1a-3p, mmu-miR-1b-3p, mmu-miR-203-3p, mmu-miR-204-5p, mmu-miR-20a-5p, mmu-miR-210-3p, mmu-miR-211-5p,
mmu-miR-212-5p, mmu-miR-21a-5p, mmu-miR-22-3p, mmu-miR-221-3p, mmu-miR-222-3p, mmu-miR-223-3p, mmu-miR-23a-3p, mmu-miR-23b-3p, mmu-miR-23b-5p, mmu-miR-24-3p, mmu-miR-26a-5p, mmu-miR-27a-3p, mmu-miR-27a-5p, mmu-miR-27b-3p, mmu-miR-290a-5p, mmu-miR-292a-5p, mmu-miR-296-3p, mmu-miR-297a-5p, mmu-miR-29a-3p, mmu-miR-29b-3p, mmu-miR-301a-3p, mmu-miR-301b-3p, mmu-miR-3064-3p, mmu-miR-3065-5p, mmu-miR-3069-3p,
mmu-miR-3082-5p, mmu-miR-3084-3p, mmu-miR-3089-5p, mmu-miR-3095-3p, mmu-miR-30e-5p, mmu-miR-3100-5p, mmu-miR-3102-3p, mmu-miR-3102-5p, mmu-miR-3103-3p, mmu-miR-3106-5p, mmu-miR-3108-5p, mmu-miR-3110-5p, mmu-miR-324-3p, mmu-miR-326-3p, mmu-miR-329-3p, mmu-miR-335-3p, mmu-miR-335-5p, mmu-miR-339-5p, mmu-miR-340-5p, mmu-miR-342-3p, mmu-miR-344f-5p, mmu-miR-345-5p, mmu-miR-3473c, mmu-miR-34b-5p, mmu-miR-350-3p,
mmu-miR-362-3p, mmu-miR-362-5p, mmu-miR-363-5p, mmu-miR-375-3p, mmu-miR-376b-3p, mmu-miR-377-3p, mmu-miR-378a-3p, mmu-miR-382-5p, mmu-miR-384-3p, mmu-miR-421-3p, mmu-miR-425-5p, mmu-miR-431-5p, mmu-miR-432, mmu-miR-450b-3p, mmu-miR-466d-5p, mmu-miR-466f-3p, mmu-miR-466h-5p, mmu-miR-466i-3p, mmu-miR-466i-5p, mmu-miR-466j, mmu-miR-466k, mmu-miR-466l-3p, mmu-miR-466l-5p, mmu-miR-466m-5p, mmu-miR-466n-5p,
mmu-miR-466q, mmu-miR-467b-5p, mmu-miR-467e-5p, mmu-miR-467f, mmu-miR-467h, mmu-miR-470-5p, mmu-miR-483-5p, mmu-miR-495-3p, mmu-miR-5101, mmu-miR-511-5p, mmu-miR-5128, mmu-miR-5135, mmu-miR-541-5p, mmu-miR-546, mmu-miR-574-5p, mmu-miR-665-3p, mmu-miR-669b-5p, mmu-miR-669c-3p, mmu-miR-669e-5p, mmu-miR-669f-3p, mmu-miR-669m-3p, mmu-miR-669m-5p, mmu-miR-672-3p, mmu-miR-690, mmu-miR-692,
mmu-miR-706, mmu-miR-712-5p, mmu-miR-743a-3p, mmu-miR-743b-3p, mmu-miR-758-3p, mmu-miR-759, mmu-miR-7a-5p, mmu-miR-7b-5p, mmu-miR-804, mmu-miR-873a-5p, mmu-miR-876-5p, mmu-miR-880-3p, mmu-miR-883a-3p, mmu-miR-883b-3p, mmu-miR-9-5p, mmu-miR-92a-2-5p, mmu-miR-93-5p, mmu-miR-96-5p

microRNA set: negative regulation of inflammatory response (GO:0050728)
